Organism: Homo sapiens
Source: miEAA, miRPathDB GO Biological process mature

microRNAs (76):
- hsa-miR-1181
- hsa-miR-34c-5p
- hsa-miR-223-3p
- hsa-miR-31-5p
- hsa-miR-6132
- hsa-miR-5011-5p
- hsa-miR-1179
- hsa-miR-148a-3p
- hsa-miR-138-5p
- hsa-miR-30a-5p
- hsa-miR-128-1-5p
- hsa-miR-452-5p
- hsa-miR-4467
- hsa-miR-132-3p
- hsa-miR-8089
- hsa-miR-185-5p
- hsa-miR-4667-5p
- hsa-miR-663a
- hsa-miR-6763-5p
- hsa-miR-190a-3p
- hsa-miR-222-3p
- hsa-miR-9-5p
- hsa-miR-128-3p
- hsa-miR-214-3p
- hsa-miR-1-3p
- hsa-miR-29c-3p
- hsa-miR-29b-3p
- hsa-miR-200b-3p
- hsa-miR-9-3p
- hsa-miR-206
- hsa-miR-135a-5p
- hsa-miR-96-5p
- hsa-miR-22-3p
- hsa-miR-199a-5p
- hsa-miR-130a-3p
- hsa-miR-519b-3p
- hsa-miR-429
- hsa-miR-33b-5p
- hsa-miR-200a-3p
- hsa-miR-203a-3p
- hsa-miR-224-5p
- hsa-miR-519a-3p
- hsa-miR-6825-5p
- hsa-miR-181a-5p
- hsa-miR-204-5p
- hsa-miR-200c-3p
- hsa-miR-125b-5p
- hsa-miR-101-3p
- hsa-miR-378a-3p
- hsa-miR-34a-5p
- hsa-miR-125a-5p
- hsa-miR-126-3p
- hsa-miR-21-5p
- hsa-miR-148b-3p
- hsa-miR-27a-3p
- hsa-miR-765
- hsa-miR-127-3p
- hsa-miR-3150a-3p
- hsa-miR-153-3p
- hsa-miR-6836-5p
- hsa-miR-519c-3p
- hsa-miR-218-5p
- hsa-miR-495-3p
- hsa-miR-451a
- hsa-miR-19a-3p
- hsa-miR-128-2-5p
- hsa-miR-124-3p
- hsa-miR-146a-5p
- hsa-miR-30c-5p
- hsa-miR-29a-3p
- hsa-miR-574-3p
- hsa-miR-205-5p
- hsa-miR-145-5p
- hsa-miR-4700-5p
- hsa-miR-376c-3p
- hsa-miR-448

microRNA set: generation of neurons
